Organism: Drosophila melanogaster
Source: FlyBase phenotype annotations (phenotypic class, or the anatomical structure affected)

Genes whose perturbation gives this phenotype (1):
- Ubx (Ultrabithorax): Ubx<195> PMID:7911774

Phenotype: Keilin's organ
